Organism: Rattus norvegicus
Source: Gene Ontology annotations
Aspect: biological process
Evidence codes: ISO sequence orthology; ISS sequence or structural similarity

Genes annotated directly (1):
- Park7 (Parkinsonism associated deglycase): involved in, ISS; ISO

GO term: cellular response to glyoxal
Any process that results in a change in state or activity of a cell (in terms of movement, secretion, enzyme production, gene expression, etc.) as a result of a glyoxal stimulus.
Identifier: GO:0036471
Parent terms: is a cellular response to aldehyde
